# response to type III interferon

Organism: Sus scrofa
Source: Gene Ontology annotations
Aspect: biological process
Evidence codes: IEA electronic annotation

Any process that results in a change in state or activity of a cell or an organism (in terms of movement, secretion, enzyme production, gene expression, etc.) as a result of a type III interferon stimulus. Interferon lambda is the only member of the type III interferon found so far.

Genes annotated directly (1):
- SHFL (shiftless antiviral inhibitor of ribosomal frameshifting): involved in, IEA

Further genes annotated to more specific terms (3):
IFNG, IFNGR1, IFNGR2

Identifier: GO:0034342
Synonyms: response to type III IFN
Parent terms: is a response to cytokine; part of innate immune response
Child terms with annotated genes: cellular response to type III interferon (3)
